Organism: Mus musculus
Source: miEAA, miRTarBase mature

microRNAs (1):
- mmu-miR-425-5p

microRNA set: Spdl1
